# vasculature development

Organism: Rattus norvegicus
Source: Gene Ontology annotations
Aspect: biological process
Further genes annotated only to more specific terms: 548
Evidence codes: IEA electronic annotation; ISO sequence orthology; ISS sequence or structural similarity

The process whose specific outcome is the progression of the vasculature over time, from its formation to the mature structure. The vasculature is an interconnected tubular multi-tissue structure that contains fluid that is actively transported around the organism.

Genes annotated directly (7):
- Gp6 (glycoprotein 6): involved in, IEA; ISO
- Tcf21 (transcription factor 21): acts upstream of or within, ISO | involved in, ISS
- Bmpr2 (bone morphogenetic protein receptor type 2): involved in, IEA
- Flt4 (Fms related receptor tyrosine kinase 4): involved in, ISS; ISO
- Stk11 (serine/threonine kinase 11): involved in, ISS; ISO
- Bloc1s6 (biogenesis of lysosomal organelles complex 1 subunit 6): involved in, IEA
- Aplnr (apelin receptor): involved in, IEA; ISO

Genes annotated directly: involved in, ISO (5):
- Notch4 (notch receptor 4)
- Edn2 (endothelin 2)
- Unc13d (unc-13 homolog D)
- Ahr (aryl hydrocarbon receptor)
- Calca (calcitonin-related polypeptide alpha)

Genes annotated directly: acts upstream of or within, ISO (25):
Anp32b B9d1 Bmp4 Ccm2 Cited2 Ctnnb1 Fzd5 Gabrb3 Heg1 Hif1a Ihh Kcnj8 Lef1 Lrp5 Naglu Nodal Pcnt Ric8a Shh Sox18 Spi1 Tmem231 Vegfa Wnt7b Zfand5

Identifier: GO:0001944
Parent terms: is a system development; is a animal gross anatomical part developmental process; part of circulatory system development
Child terms with annotated genes: blood vessel development (539); lymph vessel development (28); vascular associated smooth muscle cell differentiation (26); lung vasculature development (13); retina vasculature development in camera-type eye (31); cerebellum vasculature development (2); renal system vasculature development (22)
